# PMC6547541-13059 2019 1713 MOESM2 ESM.xlsx-Clo DN-Unnamed 28

Organism: Homo sapiens
Source: Enrichr library Rummagene signatures
Set type: gene sets mined from supplementary tables of open-access papers
Resource: https://rummagene.com/

Labelled down (145):
- DAGLA (diacylglycerol lipase alpha)
- DELE1 (DAP3 binding cell death enhancer 1)
- DENND2B (DENN domain containing 2B)
- DHX37 (DEAH-box helicase 37)
- EDEM2 (ER degradation enhancing alpha-mannosidase like protein 2)
- EEF2K (eukaryotic elongation factor 2 kinase)
- EIF2AK4 (eukaryotic translation initiation factor 2 alpha kinase 4)
- FBRS (fibrosin)
- FYRD1 (FYRN and FYRC domains INO80 complex interactor 1)
- GPRC5C (G protein-coupled receptor class C group 5 member C)
- GSTM1 (glutathione S-transferase mu 1)
- GSTM4 (glutathione S-transferase mu 4)
- GSTM5 (glutathione S-transferase mu 5)
- HCFC1 (host cell factor C1)
- HIRA (histone cell cycle regulator)
- HM13 (histocompatibility minor 13)
- IRF7 (interferon regulatory factor 7)
- ITPRID2 (ITPR interacting domain containing 2)
- JAG2 (jagged canonical Notch ligand 2)
- KHSRP (KH-type splicing regulatory protein)
- LTBR (lymphotoxin beta receptor)
- MAD1L1 (mitotic arrest deficient 1 like 1)
- MAGOH (mago homolog, exon junction complex subunit)
- MAP2K3 (mitogen-activated protein kinase kinase 3)
- MAPK7 (mitogen-activated protein kinase 7)
- MCAT (malonyl-CoA-acyl carrier protein transacylase)
- MCM7 (minichromosome maintenance complex component 7)
- MCU (mitochondrial calcium uniporter)
- MEN1 (menin 1)
- MGLL (monoglyceride lipase)
- MKNK2 (MAPK interacting serine/threonine kinase 2)
- MLLT1 (MLLT1 super elongation complex subunit)
- MMACHC (metabolism of cobalamin associated C)
- MRI1 (methylthioribose-1-phosphate isomerase 1)
- MRPS16 (mitochondrial ribosomal protein S16)
- MRTFA (myocardin related transcription factor A)
- MTA2 (metastasis associated 1 family member 2)
- MUC4 (mucin 4, cell surface associated)
- MYBBP1A (MYB binding protein 1a)
- NACC1 (nucleus accumbens associated 1)
- NCAPD2 (non-SMC condensin I complex subunit D2)
- NDST1 (N-deacetylase and N-sulfotransferase 1)
- NEK3 (NIMA related kinase 3)
- NIPAL2 (NIPA like domain containing 2)
- NME1-NME2 (NME1-NME2 readthrough)
- NME2 (NME/NM23 nucleoside diphosphate kinase 2)
- NME2P1 (NME2 pseudogene 1)
- NOL6 (nucleolar protein 6)
- NOP14 (NOP14 nucleolar protein)
- OPLAH (5-oxoprolinase, ATP-hydrolysing)
- ORC1 (origin recognition complex subunit 1)
- ORMDL3 (ORMDL sphingolipid biosynthesis regulator 3)
- OTC (ornithine transcarbamylase)
- OTUD7B (OTU deubiquitinase 7B)
- PABPC4 (poly(A) binding protein cytoplasmic 4)
- PARP10 (poly(ADP-ribose) polymerase family member 10)
- PBX1 (PBX homeobox 1)
- PDCD11 (programmed cell death 11)
- PEX26 (peroxisomal biogenesis factor 26)
- PGPEP1 (pyroglutamyl-peptidase I)
- PIP5K1C (phosphatidylinositol-4-phosphate 5-kinase type 1 gamma)
- PLEC (plectin)
- POLR2A (RNA polymerase II subunit A)
- POLR2H (RNA polymerase II, I and III subunit H)
- PPCDC (phosphopantothenoylcysteine decarboxylase)
- PRCC (proline rich mitotic checkpoint control factor)
- PRKDC (protein kinase, DNA-activated, catalytic subunit)
- PTDSS2 (phosphatidylserine synthase 2)
- PTK2B (protein tyrosine kinase 2 beta)
- PTPA (protein phosphatase 2 phosphatase activator)
- RAPGEF1 (Rap guanine nucleotide exchange factor 1)
- RB1CC1 (RB1 inducible coiled-coil 1)
- RBPJ (recombination signal binding protein for immunoglobulin kappa J region)
- REXO1 (RNA exonuclease 1 homolog)
- RLIM (ring finger protein, LIM domain interacting)
- RNF144A (ring finger protein 144A)
- RPIA (ribose 5-phosphate isomerase A)
- RPL39 (ribosomal protein L39)
- RPS2 (ribosomal protein S2)
- RPS6KA4 (ribosomal protein S6 kinase A4)
- SARS2 (seryl-tRNA synthetase 2, mitochondrial)
- SBF1 (SET binding factor 1)
- SEC24B (SEC24 homolog B, COPII component)
- SEMA4B (semaphorin 4B)
- SEMA4G (semaphorin 4G)
- SETD1B (SET domain containing 1B, histone lysine methyltransferase)
- SETMAR (SET and mariner transposase domain methyltransferase)
- SH3BP5L (SH3 binding domain protein 5 like)
- SHKBP1 (SH3KBP1 binding protein 1)
- SLC25A15 (solute carrier family 25 member 15)
- SLC25A16 (solute carrier family 25 member 16)
- SLC31A1 (solute carrier family 31 member 1)
- SLC35D2 (solute carrier family 35 member D2)
- SLC39A7 (solute carrier family 39 member 7)
- SLC4A2 (solute carrier family 4 member 2)
- SMPDL3B (sphingomyelin phosphodiesterase acid like 3B)
- SNRNP70 (small nuclear ribonucleoprotein U1 subunit 70)
- SNRPA (small nuclear ribonucleoprotein polypeptide A)
- SP1 (Sp1 transcription factor)
- SPAG9 (sperm associated antigen 9)
- SPRED2 (sprouty related EVH1 domain containing 2)
- SPRY1 (sprouty RTK signaling antagonist 1)
- SRCAP (Snf2 related CREBBP activator protein)
- STIM1 (stromal interaction molecule 1)
- STOX1 (storkhead box 1)
- STX5 (syntaxin 5)
- SYVN1 (synoviolin 1)
- TAF1C (TATA-box binding protein associated factor, RNA polymerase I subunit C)
- TAF1D (TATA-box binding protein associated factor, RNA polymerase I subunit D)
- TAF8 (TATA-box binding protein associated factor 8)
- TBCD (tubulin folding cofactor D)
- TCERG1 (transcription elongation regulator 1)
- TCF19 (transcription factor 19)
- TFE3 (transcription factor binding to IGHM enhancer 3)
- TICAM1 (TIR domain containing adaptor molecule 1)
- TLNRD1 (talin rod domain containing 1)
- TMEM129 (transmembrane protein 129, E3 ubiquitin ligase)
- TMEM134 (transmembrane protein 134)
- TMEM82 (transmembrane protein 82)
- TOMM40 (translocase of outer mitochondrial membrane 40)
- TOMM40L (translocase of outer mitochondrial membrane 40 like)
- TP53INP1 (tumor protein p53 inducible nuclear protein 1)
- TRABD (TraB domain containing)
- TRIB2 (tribbles pseudokinase 2)
- TRIM36 (tripartite motif containing 36)
- TRIM62 (tripartite motif containing 62)
- TTLL12 (tubulin tyrosine ligase like 12)
- TXNRD2 (thioredoxin reductase 2)
- U2AF2 (U2 small nuclear RNA auxiliary factor 2)
- UBXN8 (UBX domain protein 8)
- ULBP1 (UL16 binding protein 1)
- ULBP2 (UL16 binding protein 2)
- ULBP3 (UL16 binding protein 3)
- VARS2 (valyl-tRNA synthetase 2, mitochondrial)
- VHL (von Hippel-Lindau tumor suppressor)
- WDR13 (WD repeat domain 13)
- WIPF2 (WAS/WASL interacting protein family member 2)
- WIPI2 (WD repeat domain, phosphoinositide interacting 2)
- WIZ (WIZ zinc finger)
- ZBTB16 (zinc finger and BTB domain containing 16)
- ZBTB7A (zinc finger and BTB domain containing 7A)
- ZFHX3 (zinc finger homeobox 3)
- ZNF362 (zinc finger protein 362)
- ZNF444 (zinc finger protein 444)
- ZNF629 (zinc finger protein 629)

Study: PMC6547541
